Organism: Homo sapiens
Source: Harmonizome dataset HMDB Metabolites of Enzymes
Set type: metabolite
Association: protein-metabolite associations by manual literature curation
Measurement: association by literature curation

Genes (34):
- APOA1 (apolipoprotein A1)
- APOA4 (apolipoprotein A4)
- APOA5 (apolipoprotein A5)
- APOB (apolipoprotein B)
- APOC3 (apolipoprotein C3)
- APOE (apolipoprotein E)
- CD36 (CD36 molecule (CD36 blood group))
- CEL (carboxyl ester lipase)
- CES1 (carboxylesterase 1)
- CETP (cholesteryl ester transfer protein)
- CPT1A (carnitine palmitoyltransferase 1A)
- CPT1B (carnitine palmitoyltransferase 1B)
- CPT2 (carnitine palmitoyltransferase 2)
- DGAT1 (diacylglycerol O-acyltransferase 1)
- DGAT2 (diacylglycerol O-acyltransferase 2)
- LIPA (lipase A, lysosomal acid type)
- LIPC (lipase C, hepatic type)
- LIPE (lipase E, hormone sensitive type)
- LIPF (lipase F, gastric type)
- LIPG (lipase G, endothelial type)
- LPL (lipoprotein lipase)
- MGLL (monoglyceride lipase)
- MOGAT1 (monoacylglycerol O-acyltransferase 1)
- MOGAT2 (monoacylglycerol O-acyltransferase 2)
- MOGAT3 (monoacylglycerol O-acyltransferase 3)
- MTTP (microsomal triglyceride transfer protein)
- P4HB (prolyl 4-hydroxylase subunit beta)
- PLB1 (phospholipase B1)
- PNLIP (pancreatic lipase)
- PNLIPRP1 (pancreatic lipase related protein 1)
- PNLIPRP2 (pancreatic lipase related protein 2 (gene/pseudogene))
- PNPLA3 (patatin like domain 3, 1-acylglycerol-3-phosphate O-acyltransferase)
- PNPLA4 (patatin like domain 4, phospholipase and triacylglycerol lipase)
- SLC27A1 (solute carrier family 27 member 1)

Set: TG(18:1(9Z)/18:2(9Z,12Z)/20:5(5Z,8Z,11Z,14Z,17Z))
Link: http://www.hmdb.ca/metabolites/HMDB50017
